# MAP3K8 (mitogen-activated protein kinase kinase kinase 8)

Organism: Homo sapiens
Source: KEA3, Cheng.PPI library
Content: binding partners compiled by Cheng and colleagues

Interacting proteins (37):
- ACTL6A (actin like 6A)
- ACY3 (aminoacylase 3)
- AKT1 (AKT serine/threonine kinase 1)
- BMPR2 (bone morphogenetic protein receptor type 2)
- CALM1 (calmodulin 1)
- CD40 (CD40 molecule)
- CHUK (component of inhibitor of nuclear factor kappa B kinase complex)
- CLTC (clathrin heavy chain)
- DSP (desmoplakin)
- EEF1A2 (eukaryotic translation elongation factor 1 alpha 2)
- EPPK1 (epiplakin 1)
- HSP90AA1 (heat shock protein 90 alpha family class A member 1)
- HSP90AB1 (heat shock protein 90 alpha family class B member 1)
- HSPA1L (heat shock protein family A (Hsp70) member 1 like)
- HSPA5 (heat shock protein family A (Hsp70) member 5)
- HSPA8 (heat shock protein family A (Hsp70) member 8)
- HSPA9 (heat shock protein family A (Hsp70) member 9)
- KSR2 (kinase suppressor of ras 2)
- LGALS3BP (galectin 3 binding protein)
- MAP2K1 (mitogen-activated protein kinase kinase 1)
- MAP2K4 (mitogen-activated protein kinase kinase 4)
- MAP3K14 (mitogen-activated protein kinase kinase kinase 14)
- NFKB1 (nuclear factor kappa B subunit 1)
- NFKB2 (nuclear factor kappa B subunit 2)
- PFKL (phosphofructokinase, liver type)
- REL (REL proto-oncogene, NF-kB subunit)
- RELA (RELA proto-oncogene, NF-kB subunit)
- RIPK1 (receptor interacting serine/threonine kinase 1)
- RUVBL1 (RuvB like AAA ATPase 1)
- SPTBN1 (spectrin beta, non-erythrocytic 1)
- STIP1 (stress induced phosphoprotein 1)
- TNIP2 (TNFAIP3 interacting protein 2)
- TRAF2 (TNF receptor associated factor 2)
- TRAF6 (TNF receptor associated factor 6)
- TUBA3C (tubulin alpha 3c)
- TUBB (tubulin beta class I)
- TUBB4A (tubulin beta 4A class IVa)
